Organism: Homo sapiens
Source: GeneSigDB
Tissue: Endometrial
Study organism: Human
Platform: affy_U133Plus2
Source paper: PMID 18949382, Table31

Genes (49):
- ABCC3 (ATP binding cassette subfamily C member 3)
- ADAM9 (ADAM metallopeptidase domain 9)
- ANXA2 (annexin A2)
- C1QTNF3 (C1q and TNF related 3)
- CAPG (capping actin protein, gelsolin like)
- CAPZA1 (capping actin protein of muscle Z-line subunit alpha 1)
- CD69 (CD69 molecule)
- CDC25B (cell division cycle 25B)
- CDKN3 (cyclin dependent kinase inhibitor 3)
- COL4A5 (collagen type IV alpha 5 chain)
- CTHRC1 (collagen triple helix repeat containing 1)
- CTSH (cathepsin H)
- CYB561D2 (cytochrome b561 family member D2)
- DESI2 (desumoylating isopeptidase 2)
- EGFL6 (EGF like domain multiple 6)
- EPDR1 (ependymin related 1)
- ESM1 (endothelial cell specific molecule 1)
- F13A1 (coagulation factor XIII A chain)
- GLTP (glycolipid transfer protein)
- HKDC1 (hexokinase domain containing 1)
- HMGB1 (high mobility group box 1)
- HSPA8 (heat shock protein family A (Hsp70) member 8)
- ID4 (inhibitor of DNA binding 4)
- IFIT3 (interferon induced protein with tetratricopeptide repeats 3)
- INPP5F (inositol polyphosphate-5-phosphatase F)
- ITGAV (integrin subunit alpha V)
- LAMB1 (laminin subunit beta 1)
- LGALS3BP (galectin 3 binding protein)
- LOX (lysyl oxidase)
- MAPRE1 (microtubule associated protein RP/EB family member 1)
- MMP10 (matrix metallopeptidase 10)
- MMP9 (matrix metallopeptidase 9)
- NFIB (nuclear factor I B)
- PARP1 (poly(ADP-ribose) polymerase 1)
- POLE3 (DNA polymerase epsilon 3, accessory subunit)
- PRKCD (protein kinase C delta)
- RHOC (ras homolog family member C)
- SLC2A5 (solute carrier family 2 member 5)
- SPP1 (secreted phosphoprotein 1)
- TMEM101 (transmembrane protein 101)
- TMEM9B (TMEM9 domain family member B)
- TMSB10 (thymosin beta 10)
- TNFAIP3 (TNF alpha induced protein 3)
- TTC5 (tetratricopeptide repeat domain 5)
- VIM (vimentin)
- VOPP1 (VOPP1 WW domain binding protein)
- YWHAB (tyrosine 3-monooxygenase/tryptophan 5-monooxygenase activation protein beta)
- ZMYND19 (zinc finger MYND-type containing 19)
- ZNF207 (zinc finger protein 207)

Signature: Endometrial_Du08_50genes
Table III. Genes up-regulated by 5-fold in the tumor-associated endothelium.
